Organism: Caenorhabditis elegans
Source: Gene Ontology annotations
Aspect: molecular function
Evidence codes: IBA biological aspect of ancestor; IC inferred by curator; IDA direct assay; IMP mutant phenotype; IPI physical interaction; ISS sequence or structural similarity

Genes annotated directly (13):
- bbs-4 (BBSome complex member bbs-4): enables, ISS
- cpna-1 (Copine family protein 1): enables, IPI with unc-89, pat-6 PMID:23283987
- elc-1 (Elongin-C): enables, IDA PMID:17304241; IBA
- eri-5 (Protein kinase domain-containing protein;Tudor domain-containing protein): enables, IMP PMID:22179787
- lin-7 (Protein lin-7 homolog): enables, IPI with lin-2, lin-10 PMID:9753323; IBA
- mel-26 (Protein maternal effect lethal 26;Protein roadkill): enables, IPI with unc-89, mei-1 PMID:22621901
- pat-4 (Integrin-linked protein kinase homolog pat-4): enables, IDA (has input unc-112; has input unc-97; has input pat-6) PMID:24692564; IBA
- rsa-2 (Regulator of spindle assembly protein 2): enables, IPI with spd-5 PMID:17218259; IPI with rsa-1 PMID:17218259
- scpl-1 (CTD small phosphatase-like protein 1): enables, IPI with unc-89 PMID:19244614
- sepa-1 (Protein sepa-1): enables, IDA PMID:19167332; IPI with lgg-1 PMID:19167332; IPI with pgl-3 PMID:19167332
- ttr-52 (Transthyretin-like protein 52): enables, IPI with ced-1 PMID:20526330
- unc-112 (Protein unc-112): enables, IPI with pat-3, pat-4 PMID:10893272
- unc-76 (MitMem_reg domain-containing protein;UNC-76): enables, IC PMID:22451907

Genes annotated directly: enables, IBA (48):
- snx-27 (Sorting nexin-27)
- cash-1 (Striatin N-terminal domain-containing protein)
- aph-1 (Gamma-secretase subunit aph-1)
- epg-6 (Ectopic P granules protein 6)
- F56A8.9 (CAB39 protein)
- B0303.7 (SH3 domain-containing protein)
- snx-17 (PX domain-containing protein;Sorting nexin-17 homolog)
- prx-3 (Peroxisomal biogenesis factor 3)
- golg-5 (Golgin-84)
- cdap-2 (SH3 domain-containing protein)
- ints-6 (VWFA domain-containing protein)
- orc-4 (ORC (Origin Recognition Complex) subunit)
- F12F6.1 (BEN domain-containing protein)
- arx-7 (Actin-related protein 2/3 complex subunit 5)
- prx-5 (TPR_REGION domain-containing protein)
- Y71H2B.2 (Phosphorylated adapter RNA export protein)
- thoc-5 (THO complex subunit 5)
- rme-1 (Dynamin-type G domain-containing protein)
- K02D10.1 (Glycerol-3-phosphate phosphatase;Putative NipSnap protein K02D10.1)
- F54F7.10 (Elongin-C)
- pfd-3 (putative prefoldin subunit 3)
- mig-22 (Chondroitin sulfate synthase mig-22)
- mnat-1 (CDK-activating kinase assembly factor MAT1)
- unc-57 (Endophilin-A homolog)
- mig-10 (Abnormal cell migration protein 10)
- ints-4 (Integrator complex subunit 4/Protein SIEL C-terminal Ig-like domain-containing protein)
- vps-11 (Vacuolar protein sorting-associated protein 11 homolog)
- prp-31 (U4/U6 small nuclear ribonucleoprotein Prp31)
- gid-1 (B30.2/SPRY domain-containing protein;CTLH domain-containing protein)
- npp-22 (Nucleoporin ndc-1)
- Y41E3.7 (ACB domain-containing protein;GOLD domain-containing protein;Golgi resident protein GCP60)
- C36E8.4 (SH3 domain-containing protein)
- cdt-2 (WD_REPEATS_REGION domain-containing protein)
- srrt-1 (Serrate RNA effector molecule homolog)
- F35A5.8 (BAR domain-containing protein;SH3 domain-containing GRB2-like protein B1)
- farl-11 (DUF3402 domain-containing protein;Far11/STRP C-terminal domain-containing protein)
- atg-18 (Autophagy-related protein 18)
- gid-8 (CTLH domain-containing protein)
- F13B12.6 (SH2 domain-containing protein)
- vps-18 (Vacuolar protein sorting-associated protein 18 homolog)
- bec-1 (Beclin homolog)
- C46H11.3 (putative actin-related protein 2/3 complex subunit 5)
- elc-2 (Elongin-C)
- epc-1 (Enhancer of polycomb-like protein)
- sorb-1 (SH3 domain-containing protein;Sorbin and SH3 domain-containing protein 1 homolog)
- itsn-1 (Intersectin-1;SH3 domain-containing protein)
- patr-1 (Protein PAT1 homolog 1)
- pfd-2 (Prefoldin subunit 2)

Further genes annotated to more specific terms (191):
tag-138, cec-4, hsr-9, oma-2, F42G2.5, atg-16.2, Y47G6A.18, unc-64, phf-14, sec-16A.2, syx-6, wrb-1, C53A5.9, C35D6.4, dsh-1, apm-3, kel-1, mex-5, F58E6.5, tdrd-3, syx-17, fem-1, vps-35, Y38F2AR.10, syx-18,
snb-5, aps-2, phf-15, dpy-23, C13F10.5, lin-49, Y59A8B.25, thum-1, bet-2, syx-2, mex-6, Y59A8B.8, syx-3, vamp-8, syx-7, ccch-1, goa-1, laf-1, cdkr-3, uad-2, snb-1, czw-1, sec-16A.1, spd-5, mex-1,
cogc-3, Y50D7A.1, unc-84, insc-1, vps-29, wnk-1, hipr-1, dct-13, bet-1, Y116A8C.20, F39B2.5, shn-1, snap-29, nrfl-1, F54H5.3, M18.6, gpb-2, mat-3, gpb-1, saeg-2, edc-4, atg-2, F13C5.2, his-24, swsn-9,
memb-2, rpy-1, kel-10, spsb-2, dre-1, ufd-3, C53A5.11, num-1, erm-1, memb-1, F01G10.5, epg-8, aps-1, syx-5, lsy-13, syx-16, zfp-1, hpr-17, pos-1, ykt-6, sec-20, mat-1, ced-6, H05L14.3, mig-5,
kel-3, cri-3, snap-1, ric-4, ivns-1, spsb-1, atg-16.1, bicd-1, oma-1, arp-1, syx-4, csa-1, rgs-5, gap-3, sec-22, osm-10, dnc-2, cnk-1, Y116A8C.19, ZC196.2, aex-4, vps-41, vamp-7, Y43H11AL.1, gldi-11,
algn-14, rpn-13, paml-2, Y60A9.3, C18F10.7, fbxo-11.2, snb-7, tir-1, bra-2, pie-1, ced-2, R09A8.1, trf-1, use-1, gos-28, lin-5, nab-1, vhl-1, kel-20, F38C2.7, lmtr-2, C14A4.8, unc-101, spe-26, R09A8.2,
mbd-2, rog-1, wdr-5.1, vpr-1, ccch-5, W03G11.2, chat-1, nck-1, apa-2, ing-3, snb-2, unc-41, lin-23, abi-1, dsh-2, unc-16, ccch-2, Y41D4B.4, bra-1, sel-1, F47D12.7, efa-6, F42C5.9, hpl-2, skpt-1,
emb-27, cdc-50.B, kel-8, sun-1, fsn-1, cus-2, vps-8, syd-2, gla-3, vti-1, moe-3, hpl-1, edc-3, snb-6, apm-1, apg-1

GO term: protein-macromolecule adaptor activity
An adaptor activity that brings together two or more macromolecules in contact, permitting those molecules to function in a coordinated way. The adaptor can bring together two proteins, or a protein and another macromolecule such as a lipid or a nucleic acid.
Identifier: GO:0030674
Synonyms: protein binding, bridging
Parent terms: is a molecular adaptor activity
Child terms with annotated genes: soluble NSF attachment protein activity (3); SNAP receptor activity (28); cytoskeletal adaptor activity (11); signaling adaptor activity (18); protein-membrane adaptor activity (34); ubiquitin-like protein reader activity (3); cargo adaptor activity (14); chromatin-protein adaptor activity (27); kinetochore adaptor activity (1); protein-RNA adaptor activity (21); molecular condensate scaffold activity (7); enzyme-substrate adaptor activity (32)
